Organism: Homo sapiens
Source: Enrichr library DepMap CRISPR GeneDependency CellLines 2023
Set type: genes whose CRISPR knockout reduces the fitness of a cancer cell line
Resource: https://depmap.org/

Genes (587):
ATP5MC1, AKTIP, DNAJC13, NDUFB2, NAF1, MGAT2, CC2D1B, KLHDC8A, SRRM2, MRPL15, SMIM3, HYI, TIPRL, CLEC18B, GLRX5, ALAS1, MRPL48, CZIB, RFC1, LST1, PDSS2, CACNA1G, VPS54, FH, MRPL23,
LMNA, DERL2, BMP8B, B4GALT2, NMNAT1, UBE2QL1, TIMMDC1, RSPO1, NDUFA8, GRIK3, MYL6, DDRGK1, UNC50, SAMD4B, FOXA2, MPV17L2, LLPH, NDUFA1, TAF5L, TSC22D2, COA3, UFL1, AGO1, COA5, VPS4B,
INSM1, EPCAM, TSC2, MEAF6, TADA1, CAD, SP9, ANKRD65, CCDC137, COIL, PDE12, UBR2, XRCC2, MYBL2, FLII, AAAS, DLST, CDK2AP2, SPINT1, MRPL3, FBXO2, COXFA4, SMCHD1, DHX30, POLG2,
ABRA, CR1L, METTL17, TYRO3, EIF3L, RPUSD3, PABPC4, ALG10B, UMPS, COQ5, UBE2S, COASY, PCM1, GORASP2, HEXIM1, COX10, DSCC1, ENPP7, PROCA1, KRTAP4-8, PPIH, MRPS31, MYCBP, NDUFS3, CARS2,
KMT2A, USB1, TRNAU1AP, MRPL17, CASC3, DLD, CCDC12, SP3, NDUFS2, MED19, HARS2, POLR1G, NDUFA5, BRCA2, CCDC9, NOA1, TMX2, UQCR10, PKHD1L1, BCOR, TESMIN, HIKESHI, MTFMT, SLC39A9, USP15,
PARS2, TMEM127, SQLE, MANF, SCO1, HIVEP3, COA6, OR4K1, KCNC4, H1-2, MRPL44, BCS1L, MKRN1, DDX28, MALSU1, HIGD2A, GTPBP8, CIT, UBA6, LUC7L2, PTPRF, THAP7, MYH11, MRPS2, TM9SF2,
KDM5A, WBP4, H2AC7, TECR, BBLN, CPNE5, USP18, MRPL58, ZSCAN20, DHX40, SERF2, TAF6L, CHD7, FIS1, LIMD2, SPEF1, PRDX2, ERICH5, RCC1L, LRP12, NDUFA2, CITED4, SEPHS2, TPBGL, JMJD6,
RNF168, NDUFAF3, UBE2Z, YME1L1, SRRD, TTLL11, FARS2, MRPS6, TADA2A, NAA30, IMPDH2, RARS2, RPE65, SCO2, TMEM151B, MRPL47, SPMAP1, NDUFV1, WARS2, E2F3, PHF21A, EED, OXSM, STAMBP, TUBE1,
BRIP1, TBC1D28, MRPS18C, HNRNPR, UBQLN1, TIMM8A, ATP5MG, NDUFB6, PSMD9, NPEPPS, YTHDF2, RFK, MPV17L, TLE3, PABIR1, MRPL54, MRPL24, CYC1, HEATR3, RELA, TEDC2, PET117, MRPS9, MRPS18B, STAG2,
TMSB10, SUCLA2, TOX4, TCERG1, RMND5A, MUC20, DIAPH1, DPY30, ARSI, IDH3A, MRPL19, FDX1, INTS10, INHBE, SOX2, RSAD1, RABIF, POLM, HECTD3, DNAJB6, MRPS30, CEP131, NAMPT, MRPL46, MAP2K2,
PSMG1, REV3L, ZNF506, COX14, MRPL13, SGPP1, SLC35C1, UBA5, MRPL50, CCDC24, COX4I1, CA5A, UBR5, SLC38A2, SHMT1, TWNK, KRTAP10-9, OLFML3, ATP5ME, RGP1, CSH2, LMO4, SLC29A2, MACF1, KRTAP4-3,
ARID2, NFATC2IP, ATP5PO, LDB1, NGRN, PYURF, HCCS, NDUFB11, DNALI1, COX16, LGALS9B, LARS2, MINDY2, H4C3, FERMT2, OR7G3, C2orf68, AKIRIN1, PRKRIP1, THUMPD1, FBLIM1, VMA21, MTF1, YPEL1, SMIM7,
NFE2L3, ESCO2, SLC31A1, NDUFV2, H1-4, NDUFAF4, PDSS1, FKBP1A, COQ3, BCDIN3D, EPOP, UQCRQ, COP1, ZNF143, HASPIN, NKX2-1, HSD17B10, CBLL1, NDUFB5, MRPL51, ITGA6, MYG1, PIGH, EPC2, CCNE2,
NUP42, HNRNPA0, MRPL9, EP300, TAF1D, NSUN5, EDN2, JAZF1, ZNF511, RAC3, KMT2D, KRTAP5-1, DMAC1, CHRND, TIE1, RING1, DROSHA, MRPL1, IPPK, SCAND1, TTC9C, SFR1, TMEM242, COG2, COG4,
PAGR1, HOXB9, MPND, PPP6R3, PPT1, TRIT1, TRMT10C, ADPRS, HPCAL4, EHMT1, ABCC1, RFWD3, TEKT2, E2F1, ARF6, GADD45GIP1, CACYBP, UAP1, AARS2, GOT2, TADA3, ZFAND5, MRPL16, EMC4, FASTKD4,
WDR83OS, GJA3, ERAL1, RRAGA, COX5B, SLC33A1, PRPF39, SMURF2, WASHC3, SDHB, GFM2, CEP43, PHC1, PYM1, PFDN4, YPEL3, TM9SF3, NDUFC1, SDF2L1, ADSS2, UFM1, FSCN2, KIFBP, KCNJ9, UQCC1,
TOX3, MICOS10, RRAGC, PTTG1, UQCC3, GATB, PTGER3, PRR7, NISCH, GFM1, MRPL12, DDN, RPUSD2, MT2A, H3-4, PHF12, CIROZ, SOCS3, PRCC, GCSH, DHODH, PPTC7, KRTAP19-3, CCDC51, MT1X,
DOLK, C6orf136, SLC30A9, WAC, KAT2A, VKORC1L1, CACNB3, EZH2, SLFNL1, EXOC8, SLC3A2, MAP3K11, HOXB7, MTRF1L, KAT7, NDUFA6, C1orf122, CREBBP, UXS1, COX19, NIPAL2, MIPEP, COX18, MCMBP, MIOS,
C1QBP, UBE2G2, MMGT1, RBM33, ADAT2, H2AC8, FOXP4, NDUFB8, SHLD2, PDCD6, GPATCH1, MEN1, MTRFR, C17orf58, NASP, INPP5B, COG6, SIGLEC11, METTL1, SRSF5, CENPX, TAFAZZIN, SUZ12, COA7, UBAP2L,
COQ2, IMMT, SLC25A5, MMP23B, CFAP418, WSB2, CPOX, KPNA2, PFKFB4, RRP36, CDCA3, CYB561D1, LIG1, GNAQ, SCYL1, ASCC3, TPK1, RSPH9, MRPS28, WDR48, ZNF593, SLC25A51, LIPT2, GATC, TMEM230,
LIAS, VEZF1, PC, OR1D5, CHTF8, BIRC6, RAB10, BRI3, PRKAR2A, RIPK2, NFKBIE, PSTK, HOXA11, SNAP29, RPIA, RBM15, ZFC3H1, GSE1, COX11, PTK2, HOXD13, SMARCA4, TADA2B, CNTNAP3B, LRRC10B,
RBM12, SEPSECS, HOXA6, MRPL28, DET1, H2AC25, DHX35, PDCD6IP, RPUSD4, PSMF1, CDK8, ASCL1, ZC3H13, SOWAHC, ATP5PF, PRRC2A, SSBP1, PPA2, TOR1AIP2, MRPS26, HAPLN2, COMMD8, YIPF3, UQCC2, HECTD1,
KIAA1143, LTAP1, SPNS1, SSH2, ODF1, DLL1, ZNF273, MED10, FUT1, MRPS25, MRPL18, AIFM1, BARD1, COPS9, LAMTOR4, DPY19L2, NDE1, CYP27B1, MRPL40, NDUFB4, UGT1A8, TBX3, DICER1, ENKD1, PAX9,
ESYT1, HOXA9, PLEKHM1, WDR26, MRPS7, OR4D2, HES3, TSPYL5, KMT5B, PTCD1, MRM2, MYCL

Gene set: NCI-H510
